regulation of fertilization
Canis lupus familiaris, Gene Ontology annotations

Any process that modulates the rate, frequency or extent of fertilization. Fertilization is the union of gametes of opposite sexes during the process of sexual reproduction to form a zygote. It involves the fusion of the gametic nuclei (karyogamy) and cytoplasm (plasmogamy).

Identifier: GO:0080154
Parent terms: is a regulation of reproductive process
Regulates: regulates fertilization
Child terms with annotated genes: negative regulation of fertilization (4); positive regulation of fertilization (4)
Aspect: biological process
Evidence codes: IEA electronic annotation; ISS sequence or structural similarity

Genes annotated directly (1):
- WEE2 (WEE2 oocyte meiosis inhibiting kinase): involved in, IEA; ISS

Further genes annotated to more specific terms (8):
- ASTL (astacin like metalloendopeptidase)
- CCDC87 (coiled-coil domain containing 87)
- CFAP69 (cilia and flagella associated protein 69)
- LHFPL2 (LHFPL tetraspan subfamily member 2)
- MYH9 (myosin heavy chain 9)
- PRSS37 (serine protease 37)
- ZP2 (zona pellucida glycoprotein 2)
- ZP4 (zona pellucida glycoprotein 4)
